# PERICIAZINE

Organism: Homo sapiens
Source: Probes & Drugs

Targets (22):
- ACHE (acetylcholinesterase (Yt blood group)): biochemical pActivity 4.54
- ADRA1A (adrenoceptor alpha 1A): biochemical pActivity 8.39; cellular pActivity 8.49
- ADRA1B (adrenoceptor alpha 1B): antagonist
- ADRA2A (adrenoceptor alpha 2A): antagonist; biochemical pActivity 5.68
- ADRA2C (adrenoceptor alpha 2C): biochemical pActivity 6.18
- AR (androgen receptor): biochemical pActivity 5.52
- BCHE (butyrylcholinesterase): biochemical pActivity 6.64
- CHRM1 (cholinergic receptor muscarinic 1): cellular pActivity 5.25
- CHRM2 (cholinergic receptor muscarinic 2): biochemical pActivity 5.23
- DRD1 (dopamine receptor D1): antagonist; biochemical pActivity 8.0
- DRD3 (dopamine receptor D3): biochemical pActivity 7.96
- GABRA1 (gamma-aminobutyric acid type A receptor subunit alpha1): biochemical pActivity 4.53
- HTR1A (5-hydroxytryptamine receptor 1A): biochemical pActivity 5.05
- KCNH2 (potassium voltage-gated channel subfamily H member 2): biochemical pActivity 5.24
- LMNA (lamin A/C): biochemical pActivity 8.2
- OPRM1 (opioid receptor mu 1): biochemical pActivity 5.34
- PGR (progesterone receptor): biochemical pActivity 4.66
- PTGS1 (prostaglandin-endoperoxide synthase 1): biochemical pActivity 4.67
- SLC6A2 (solute carrier family 6 member 2): biochemical pActivity 5.29
- SLC6A3 (solute carrier family 6 member 3): biochemical pActivity 5.53
- SLC6A4 (solute carrier family 6 member 4): biochemical pActivity 5.48
- TBXA2R (thromboxane A2 receptor): cellular pActivity 4.77
